BIT61
Saccharomyces cerevisiae, YeastEnrichr library PPI Hubs BioGRID 2018

Set type: interaction partners of the named gene

Genes (53):
- ADA2 (chromatin-binding transcription regulator ADA2)
- ATG17 (protein kinase regulatory subunit ATG17)
- ATP14 (F1F0 ATP synthase subunit h)
- ATRIP
- AVO1 (Avo1p)
- AVO2 (Avo2p)
- BIT61 (Bit61p)
- CCDC33
- CCDC36
- CCR4 (CCR4-NOT core exoribonuclease subunit CCR4)
- CEP70
- DIG2 (Dig2p)
- DNAJA3
- DYDC1
- EFHC2
- ENV11 (Env11p)
- FBF1
- GFAP
- GOLGA2
- HOM3 (aspartate kinase)
- IKZF3
- KRT15
- KRT19
- LAS17 (actin-binding protein LAS17)
- LST8 (TOR complex subunit LST8)
- MDV1 (Mdv1p)
- MET30 (ubiquitin-binding SDF ubiquitin ligase complex subunit MET30)
- MID2 (Mid2p)
- MND2 (Mnd2p)
- MTUS2
- MUM2 (Mum2p)
- NAB2 (mRNA-binding protein NAB2)
- PAK7
- RIMBP3
- SLM1 (phosphatidylinositol 4,5-bisphosphate-binding protein)
- SLM2 (phosphatidylinositol 4,5-bisphosphate-binding protein)
- SPERT
- SSA1 (Hsp70 family ATPase SSA1)
- SSA2 (Hsp70 family chaperone SSA2)
- SSB1 (Hsp70 family ATPase SSB1)
- SSB2 (Hsp70 family ATPase SSB2)
- SSX2IP
- TAF13 (Taf13p)
- TEM1 (Ras family GTPase TEM1)
- TEX11
- TOR2 (phosphatidylinositol kinase-related protein kinase TOR2)
- TRIM27
- TRIP6
- TSC11 (TORC2 complex subunit TSC11)
- URE2 (glutathione peroxidase)
- WHI3 (mRNA-binding protein WHI3)
- YDL057W (uncharacterized protein)
- YPK2 (putative protein kinase YPK2)
